autosomal dominant nonsyndromic deafness 69
Homo sapiens, Alliance of Genome Resources disease annotations

An autosomal dominant nonsyndromic deafness that has material basis in mutation in the KITLG gene on chromosome 12q21.

Identifier: DOID:0110590
Synonyms: autosomal dominant deafness 69; AUTOSOMAL DOMINANT NONSYNDROMIC HEARING LOSS 69; DCUA; Deafness, autosomal dominant 69, unilateral or asymmetric; DEAFNESS, CONGENITAL, UNILATERAL OR ASYMMETRIC; DFNA69
Parent terms: is a autosomal dominant nonsyndromic deafness
Evidence codes: IAGP association of genotype and phenotype

Associated genes (1):
- KITLG (KIT ligand): implicated, IAGP
